Organism: Xenopus laevis
Source: Alliance of Genome Resources disease annotations
Evidence codes: IEA electronic annotation

Associated genes (2):
- flnc.L (filamin C L homeolog): implicated via orthology, IEA based on FLNC (Hsa)
- flnc.S (filamin C S homeolog): implicated via orthology, IEA based on FLNC (Hsa)

Disease: hypertrophic cardiomyopathy 26
A familial hypertrophic cardiomyopathy that has material basis in heterozygous mutation in the FLNC gene on chromosome 7q32.
Identifier: DOID:0110327
Synonyms: CMH26; familial hypertrophic cardiomyopathy 26
Parent terms: is a familial hypertrophic cardiomyopathy; is a restrictive cardiomyopathy
